Organism: Homo sapiens
Source: miEAA, GO Annotations indirect mature

microRNAs (1):
hsa-miR-192-5p

microRNA set: voltage-gated sodium channel activity involved in AV node cell action potential (GO:0086060)
